Disease: Mean Corpuscular Volume (result)
Species: Homo sapiens
Database: DisGeNET, all sources
UMLS: C0524587
Class: Laboratory or Test Result

Score 0.1 to 0.3 (269):
ABO, ACADS, ALDH2, ANK1, ATF3, ATP2B4, ATR, BCL2, BCL7A, PTTG1IP, CCND3, CD36, CDA, CDH1, CDK6, CLCN6, COL1A1, CPS1, CYP21A2, GADD45A, E2F2, EGF, EPB41L2, EPHB4, ERG,
FECH, FOXO1, FNTB, G6PD, GCDH, GIPR, GMPR, GRINA, GYPA, HBM, HBB, HBE1, HBG2, HBZ, HFE, HK1, HLA-B, HMGB1, IFI16, KCNN4, KLRC3, LEPR, FADS1, LMO2, MAX,
MCM4, MEF2C, RAB8A, AFF1, MN1, MPP1, MPST, MYH9, MYO9B, NEDD8, OPRL1, PIM1, PIK3R1, PLS1, EXOSC9, PPP1R10, PPP4C, PRIM1, PSMA3, PSMB5, PVT1, RAD51B, RASA2, RFC1, RPA1,
RPS6KA1, ATXN2, ITSN1, SH3GL1, SLC6A9, SLC14A1, SLC17A1, SLC20A2, SP1, SPTA1, STAT3, TBX6, TF, TFDP2, TFR2, TFRC, THRB, TK1, TNXB, TPM3, CCT3, TYMS, UBE2L3, USF2, ZNF217,
PRRC2A, GPANK1, NCOA4, CSRP3, NPRL3, SLC7A5, TRRAP, AXIN1, GFI1B, H2AC6, H2BC4, HSD17B6, RAB11A, KAT2B, WHR1, MTMR3, NREP, FADS2, MED20, RAB11FIP3, PIEZO1, SERTAD2, ZEB2, TBC1D4, TMCC2,
CHAF1A, RCL1, DENND4A, IKZF1, ANAPC10, SLC12A7, HBS1L, SLC17A3, RAB10, EHMT2, C11orf58, RBPMS, HSF2BP, KAT7, BAZ1A, AKAP13, TMC6, ANKRD26, SV2C, KDM2A, MYO16, XPO7, SWAP70, TNRC6B, PLCL2,
ATP11A, ATMIN, CUX2, ABCA6, TNFRSF13B, FBXO7, USP49, TRIM58, SH2B1, LRIG1, WIPI2, NPHP3, FOXP1, INTU, NDOR1, TMPRSS11E, C11orf21, HOOK2, PDZRN4, TBX21, GLRX5, BET1L, SLC25A37, ZBTB7A, ACTL6B,
BCL11A, A4GALT, ATAD2B, FBXL19, CNNM2, TENT5C, RNF43, ADISSP, ACOXL, SOX6, CARMIL1, LUC7L, FAM222B, PCID2, ADAP2, MMP26, SLC2A9, OTOR, CABP4, CC2D2A, SRPRB, BACH2, THADA, CHTF18, PCIF1,
PRDM16, SMOC1, ZMAT3, RMND5A, KCTD17, EPHX3, BBOF1, CPEB4, PNPLA3, TRAF3IP3, ILKAP, FAM117A, KLF16, FAM234A, HDGFL2, UNC119B, PARP10, SPECC1, ZFAND4, H2AZ2, APOA5, SLC16A10, SFXN2, OR10Z1, CCDC26,
NOL4L, POGLUT3, MIPOL1, ARMH4, PTGR2, ARK2N, COMMD1, TTLL11, C11orf65, ZFPM1, TMPRSS6, SCAMP5, MARCHF8, TMEM72-AS1, CCDC162P, SYCE2, HECTD4, KANSL1, IHO1, TEX9, PSMA3-AS1, LINC01122, CASC15, SLC22A20P, MIR4435-2HG,
SYCE3, MATCAP1, LITATS1, PLIN4, INHCAP, RPL6P9, TIMM23, STARD4-AS1, TSPOAP1-AS1, RAB11B-AS1, NEDD8-MDP1, CHURC1-FNTB, NPHP3-ACAD11, MEF2C-AS1, HORMAD2-AS1, LINC01221, SOCAR, CSRP3-AS1, EHMT2-AS1
